Organism: Caenorhabditis elegans
Source: WormBase phenotype annotations

Genes whose perturbation gives this phenotype (7):
- brc-1 (Breast cancer type 1 susceptibility protein homolog;RING-type E3 ubiquitin transferase BRCA1): (allele) WBPaper00042018
- exo-1 (Exonuclease 1): (allele) WBPaper00042018
- gen-1 (GEN1 Holliday junction resolvase homolog): (RNAi) WBPaper00036708
- helq-1 (Helicase POLQ-like): (allele) WBPaper00031868
- ints-6 (VWFA domain-containing protein): (RNAi) WBPaper00067358
- polq-1 (DNA polymerase theta): (allele) WBPaper00031868
- sws-1 (SWIM-type domain-containing protein): (allele) WBPaper00049287

Further genes annotated to more specific terms (5):
msh-5 fcd-2 fnci-1 spo-11 fncm-1

Phenotype: DNA damage induced focus formation variant
Variations in the aggregation of molecules at the site of DNA strand breakage or damage compared to control.
Identifier: WBPhenotype:0001256
Parent terms: is a DNA damage response variant
Child terms with annotated genes: cross link induced focus formation variant (3); break induced focus formation variant (2)
